Gene set: NCIH2291
Species: Homo sapiens
Database: Harmonizome dataset CCLE Cell Line Gene Mutation Profiles
Description: disease: adenocarcinoma; non-small cell lung cancer (lung primary) (Cell Line Ontology, CLO_0008070)
Set type: cell line
Association: gene-cell line associations by mutation of gene in cell line
Measurement: gene mutation by hybrid capture sequencing

Genes (140):
AAK1 ACACA ACACB ACVR1 ADAM17 ADAM28 ADAMTSL3 ADARB2 ADGRB3 ADGRG4 AKAP12 ALPK1 ALPK2 ARID1A AXL BCR BIK BIRC6 BTG1 CAMK4 CARD11 CCR4 CDC42BPA CDH2 CDH3
CEP43 CHD5 CLTCL1 COL18A1 COQ8A CREB3L2 CSMD3 CUBN CXCL12 DACH1 DNAH8 DST DYRK3 EGFR EIF4E EPHB6 ERBB4 ETV1 EXT1 FANCI FANCM FBXO43 FGFR3 FLI1 FLNB
FMN2 GLYAT GLYATL2 GRIA3 GRK7 GUCY1A2 GUCY2C HCK HECW1 HIF1A HMGA2 HNF1A IKBKB ILK ITPR2 KCNH2 KLK7 KRAS LCK LETM2 LRP1 LRP1B LRP2 MAF MAML3
MAP3K1 MAP3K14 MAP3K19 MAPK3 MAPKAPK3 MCM3AP-AS1 MECOM MGA MMP1 MSH3 MTUS2 MYLK3 MYO18B MYO3A NCAM1 NCOA3 NEK10 NLRP10 NPM1 NPR1 NPR2 NR1H2 NTRK1 NUAK2 PASK
PAX3 PER1 PGR PHF3 PIK3C2G PPM1E PRKDC PRP4K PSEN1 RASGRF1 RECQL4 RIMS2 RPGRIP1 RPS6KA5 SACS SEPTIN9 SGK3 SIK2 STAR STK31 TAF15 TAF1L TEK TMEM123 TNFRSF17
TNN TNRC6B TP53 TP63 TRIM33 TRPM8 TRPS1 TTBK1 TTN ULK4 UNC79 VEGFA VEGFC WT1 ZNF276
